Organism: Drosophila melanogaster
Source: Gene Ontology annotations
Aspect: cellular component
Evidence codes: IEA electronic annotation

Genes annotated directly (1):
- Sf3b3 (Splicing factor 3b subunit 3): part of, IEA

Further genes annotated to more specific terms (82):
barc CG10418 CG10466 CG11586 CG12204 CG12320 CG17768 CG1896 CG2021 CG31922 CG3198 CG34313 CG3436 CG44249 CG4849 CG6610 CG6674 CG6686 CG7564 CG9344 Dim1 hoip holn1 LSm3 LSm7
noi obe Phf5a Prp18 Prp3 Prp31 Prp39 Prp40 Prp6 Prp8 Rox8 Sf3a1 Sf3a2 Sf3b1 Sf3b2 Sf3b5 SmB SmD1 SmD2 SmD3 SmE SmF snf snRNA:U11 snRNA:U12
snRNA:U1:21D snRNA:U1:82Eb snRNA:U1:95Ca snRNA:U1:95Cb snRNA:U1:95Cc snRNA:U2:14B snRNA:U2:34ABa snRNA:U2:34ABb snRNA:U2:34ABc snRNA:U2:38ABa snRNA:U2:38ABb snRNA:U4:25F snRNA:U4:38AB snRNA:U4:39B snRNA:U4atac snRNA:U5:14B snRNA:U5:23D snRNA:U5:34A snRNA:U5:35D snRNA:U5:38ABa snRNA:U5:38ABb snRNA:U5:63BC snRNA:U6:96Aa snRNA:U6:96Ab snRNA:U6:96Ac
snRNA:U6atac snRNP-U1-70K snRNP-U1-C SNRPG Spx U2A U4-U6-60K

GO term: spliceosomal snRNP complex
A small ribonucleoprotein complex involved in formation of the spliceosome.
Identifier: GO:0097525
Parent terms: is a small nuclear ribonucleoprotein complex
Child terms with annotated genes: U5 snRNP (22); U1 snRNP (20); U2 snRNP (25); U4 snRNP (9); U6 snRNP (10); U4atac snRNP (1); U6atac snRNP (1); U11 snRNP (1); U12 snRNP (2); U11/U12 snRNP (8); spliceosomal tri-snRNP complex (36)
